Organism: Bos taurus
Source: Gene Ontology annotations
Aspect: biological process
Evidence codes: IMP mutant phenotype

Genes annotated directly (1):
- TMSB4 (thymosin beta-4-like): involved in, IMP (has input N-formyl-L-methionyl-L-leucyl-L-phenylalanine) PMID:10581087

GO term: negative regulation of neutrophil chemotaxis
Any process that decreases the frequency, rate, or extent of neutrophil chemotaxis. Neutrophil chemotaxis is the directed movement of a neutrophil cell, the most numerous polymorphonuclear leukocyte found in the blood, in response to an external stimulus, usually an infection or wounding.
Identifier: GO:0090024
Parent terms: is a negative regulation of granulocyte chemotaxis; is a regulation of neutrophil chemotaxis; is a negative regulation of neutrophil migration
Regulates: negatively regulates neutrophil chemotaxis
